Organism: Homo sapiens
Source: GenCC gene-disease validity submissions

Genes (1):
- GLDN (gliomedin): strong (autosomal recessive, Ambry Genetics); strong (autosomal recessive, Labcorp Genetics (formerly Invitae)) PMID:27616481 PMID:28726266; strong (autosomal recessive, G2P) PMID:27616481; strong (autosomal recessive, PanelApp Australia) PMID:27616481 PMID:28726266; 1 more

Disease: lethal congenital contracture syndrome 11
Identifier: MONDO:0014965
